Cell type: Interstitial cell, Gastrointestinal tract
Species: Homo sapiens
Database: CellMarker 2.0
Cell Ontology: CL:0000178
Papers: Dysregulation of the NRG1/ERBB pathway causes a developmental disorder with gastrointestinal dysmotility in humans. The Journal of clinical investigation 2021 (PMID 33497358)
Tissue: Gastrointestinal tract
Condition: normal

Marker genes (1):
- cKIT: experiment (PMID 33497358)
